Disease: osteoblastoma
Species: Rattus norvegicus
Database: Alliance of Genome Resources disease annotations
Description: A bone benign neoplasm of the bone that is characterized by clinical and histological similarity to osteoid osteomas.
Identifier: DOID:0060098
Synonyms: giant osteoid osteoma; giant osteoid osteomas; osteoblastomas
Parent terms: is a bone benign neoplasm; is a Bone Tissue Neoplasms
Evidence codes: IEA electronic annotation

Associated genes (8):
- Tubal3 (tubulin, alpha-like 3): implicated via orthology, IEA based on TUB3 (Sce)
- Tuba1a-ps1 (tubulin, alpha 1A, pseudogene 1): implicated via orthology, IEA based on TUB3 (Sce)
- Tuba1b (tubulin, alpha 1B): implicated via orthology, IEA based on TUB3 (Sce)
- Tuba1a (tubulin, alpha 1A): implicated via orthology, IEA based on TUB3 (Sce)
- Tuba4a (tubulin, alpha 4A): implicated via orthology, IEA based on TUB3 (Sce)
- Tuba1c (tubulin, alpha 1C): implicated via orthology, IEA based on TUB3 (Sce)
- Tuba3a (tubulin, alpha 3A): implicated via orthology, IEA based on TUB3 (Sce)
- Tuba3b (tubulin, alpha 3B): implicated via orthology, IEA based on TUB3 (Sce)
